GO term: positive regulation of Ras protein signal transduction
Species: Bos taurus
Database: Gene Ontology annotations
Description: Any process that activates or increases the frequency, rate or extent of Ras protein signal transduction.
Identifier: GO:0046579
Synonyms: up regulation of Ras protein signal transduction; up-regulation of Ras protein signal transduction; upregulation of Ras protein signal transduction
Parent terms: is a regulation of Ras protein signal transduction; is a positive regulation of small GTPase mediated signal transduction
Regulates: positively regulates Ras protein signal transduction
Aspect: biological process
Evidence codes: IBA biological aspect of ancestor; IEA electronic annotation; ISS sequence or structural similarity

Genes annotated directly (1):
- SHOC2 (SHOC2 leucine rich repeat scaffold protein): involved in, ISS; IBA; IEA

Genes annotated directly: involved in, IEA (10):
- NOTCH1 (notch receptor 1)
- NOTCH2 (notch receptor 2)
- FGF10 (fibroblast growth factor 10)
- RASGRP1 (RAS guanyl releasing protein 1)
- WHR1 (winged helix repair factor 1)
- MMD2 (monocyte to macrophage differentiation associated 2)
- PICALM (phosphatidylinositol binding clathrin assembly protein)
- EPO (erythropoietin)
- IGF1 (insulin like growth factor 1)
- NTRK1 (neurotrophic receptor tyrosine kinase 1)
